receptor internalization
Mus musculus, Gene Ontology annotations

A receptor-mediated endocytosis process that results in the movement of receptors from the plasma membrane to the inside of the cell. The process begins when cell surface receptors are monoubiquitinated following ligand-induced activation. Receptors are subsequently taken up into endocytic vesicles from where they are either targeted to the lysosome or vacuole for degradation or recycled back to the plasma membrane.

Identifier: GO:0031623
Parent terms: is a receptor-mediated endocytosis
Child terms with annotated genes: G protein-coupled receptor internalization (18); regulation of signal transduction by receptor internalization (1); insulin receptor internalization (4); neurotransmitter receptor internalization (12)
Aspect: biological process
Evidence codes: IBA biological aspect of ancestor; IDA direct assay; IEA electronic annotation; IMP mutant phenotype; ISO sequence orthology; ISS sequence or structural similarity

Genes annotated directly (21):
- Cd36 (CD36 molecule): involved in, IDA PMID:23395392
- Nedd4 (neural precursor cell expressed, developmentally down-regulated 4): involved in, IBA; IEA; ISO
- Gria1 (glutamate receptor, ionotropic, AMPA1 (alpha 1)): involved in, IMP PMID:12628184; ISO
- Hgs (HGF-regulated tyrosine kinase substrate): involved in, IBA
- Ramp3 (receptor (calcitonin) activity modifying protein 3): involved in, IBA; IEA; ISO
- Itgb2 (integrin beta 2): involved in, IDA PMID:23395392
- Entrep1 (endosomal transmembrane epsin interactor 1): acts upstream of, ISS; ISO | involved in, ISO
- Cd81 (CD81 antigen): involved in, IDA PMID:23395392
- Nedd4l (neural precursor cell expressed, developmentally down-regulated gene 4-like): involved in, IBA
- Dnm2 (dynamin 2): involved in, IBA; ISO
- Ramp2 (receptor (calcitonin) activity modifying protein 2): involved in, ISS; IBA; ISO
- Snx1 (sorting nexin 1): involved in, ISS; ISO
- Fcer1g (Fc receptor, IgE, high affinity I, gamma polypeptide): involved in, IDA PMID:23395392
- Syk (spleen tyrosine kinase): involved in, IDA PMID:23395392
- Ulk1 (unc-51 like kinase 1): acts upstream of or within, IMP PMID:17389358
- Cd9 (CD9 antigen): involved in, IDA PMID:23395392
- Ache (acetylcholinesterase): acts upstream of or within, IMP PMID:14645660
- Ezr (ezrin): acts upstream of or within, IMP PMID:16365167
- Itgb1 (integrin beta 1 (fibronectin receptor beta)): involved in, IDA PMID:23395392
- Ramp1 (receptor (calcitonin) activity modifying protein 1): involved in, IBA; ISO
- Cntn2 (contactin 2): acts upstream of or within, IDA PMID:18550718

Genes annotated directly: involved in, ISS; IEA; ISO (4):
Ackr3, Cav1, Rab31, Tfrc

Genes annotated directly: involved in, IEA; ISO (16):
Adm, Arrb2, Calcrl, Cltc, Cxcr1, Cxcr2, Grb2, Grk2, Grk3, Grk4, Itch, Ldlrap1, Rab5a, Rala, Ralb, Scyl2

Genes annotated directly: involved in, ISO (10):
- Ap2m1 (adaptor-related protein complex 2, mu 1 subunit)
- Calca (calcitonin/calcitonin-related polypeptide, alpha)
- Dnm1 (dynamin 1)
- Ghr (growth hormone receptor)
- Gria2 (glutamate receptor, ionotropic, AMPA2 (alpha 2))
- Grip1 (glutamate receptor interacting protein 1)
- Lrp1 (low density lipoprotein receptor-related protein 1)
- Picalm (phosphatidylinositol binding clathrin assembly protein)
- Ptger3 (prostaglandin E receptor 3 (subtype EP3))
- Snca (synuclein, alpha)

Further genes annotated to more specific terms (26):
- Ap2a1 (adaptor-related protein complex 2, alpha 1 subunit)
- Ap2a2 (adaptor-related protein complex 2, alpha 2 subunit)
- Ap2b1 (adaptor-related protein complex 2, beta 1 subunit)
- Ap2s1 (adaptor-related protein complex 2, sigma 1 subunit)
- Ap3m1 (adaptor-related protein complex 3, mu 1 subunit)
- Apela (apelin receptor early endogenous ligand)
- Apln (apelin)
- Aplnr (apelin receptor)
- Arr3 (arrestin 3, retinal)
- Arrb1 (arrestin, beta 1)
- Caly (calcyon neuron-specific vesicular protein)
- Cav3 (caveolin 3)
- Ceacam1 (CEA cell adhesion molecule 1)
- Ceacam2 (CEA cell adhesion molecule 2)
- Drd2 (dopamine receptor D2)
- Drd3 (dopamine receptor D3)
- Eps15 (EGFR pathway substrate 15)
- Ghrl (ghrelin)
- Ghsr (growth hormone secretagogue receptor)
- Lmbrd1 (LMBR1 domain containing 1)
- Myo6 (myosin VI)
- Pld2 (phospholipase D2)
- Rab11fip5 (RAB11 family interacting protein 5 (class I))
- Sag (S-antigen, retina and pineal gland (arrestin))
- Sh3glb2 (SH3-domain GRB2-like endophilin B2)
- Tmub1 (transmembrane and ubiquitin-like domain containing 1)
